Organism: Homo sapiens
Source: Enrichr library Rare Diseases GeneRIF Gene Lists
Set type: genes associated with a disease
Resource: https://www.ncbi.nlm.nih.gov/gene/about-generif

Genes (33):
ACBD3, ACSL3, ACTB, AKT1, ATF4, CREB3, EIF2AK2, EIF4G1, FCGR2A, FCGR3A, FCGR3B, FLI1, HERPUD1, HKDC1, ICAM1, IFIH1, IFNAR1, KRT16, LGALS3, MAVS, MIR555, NIBAN1, NUP62, PCBP2, PIK3CA,
PTPN11, PVR, RAG1, RELA, SRSF3, TICAM1, TLR3, VCP

Gene list: Poliomyelitis
